photoreceptor cell development
Sus scrofa, Gene Ontology annotations

Development of a photoreceptor, a cell that responds to incident electromagnetic radiation, particularly visible light.

Identifier: GO:0042461
Synonyms: photoreceptor morphogenesis
Parent terms: is a neuron development; part of photoreceptor cell differentiation
Child terms with annotated genes: photoreceptor cell morphogenesis (2); photoreceptor cell outer segment organization (4); eye photoreceptor cell development (7)
Aspect: biological process
Evidence codes: IEA electronic annotation; ISS sequence or structural similarity

Genes annotated directly (3):
- ARL3 (ADP ribosylation factor like GTPase 3): involved in, ISS
- FAM151B (family with sequence similarity 151 member B): involved in, IEA
- RP1: involved in, IEA

Further genes annotated to more specific terms (10):
- CDHR1 (cadherin related family member 1)
- CFAP418 (cilia and flagella associated protein 418)
- CRB2 (crumbs cell polarity complex component 2)
- DCLK2 (doublecortin like kinase 2)
- DZANK1 (double zinc ribbon and ankyrin repeat domains 1)
- NRL (neural retina leucine zipper)
- PCARE (photoreceptor cilium actin regulator)
- RDH13 (retinol dehydrogenase 13)
- SAMD7 (sterile alpha motif domain containing 7)
- TH (tyrosine hydroxylase)
